Organism: Homo sapiens
Source: Harmonizome dataset GeneRIF Biological Term Annotations
Set type: biological term
Association: gene-biological term associations from literature-supported statements describing functions of genes
Measurement: association by literature curation

Genes (108):
ABCB1, AKT1, ALOX5, ANGPT2, AQP3, ATP2C1, BCL2L11, BNIP3, BSG, CAMP, CASP3, CASP8, CASP9, CCL17, CCND1, CD2, CD24, CD40, CD58, CDC25A, CDH1, CDK5, CDKN1A, CDKN1B, CFTR,
CHEK2, CHRM3, CSE1L, CTNNB1, CXCL8, CXCR4, CYP24A1, DNMT3A, DPP4, EGFR, FAS, GNL3, HDAC3, HES1, HIF1A, HNF1A, HSPA1A, HSPA7, HSPB1, IFNB1, IGF1R, IGF2, IGFBP3, IGFBP4, IL32,
IRF5, ITGB1, JAG1, KDM4B, KLF4, LGALS4, LY96, MAPK1, MAPK3, MAPK8, MCM4, MIR133B, MIRLET7A1, MMP11, MMP2, MMP7, MTOR, MUC2, MYC, MYH9, NOS2, NQO1, NR3C1, NTSR1, PAK6,
PLA2G4A, PPARG, PRKCB, PRKCG, PRNP, PROM1, PTGS2, PTPN6, RHOA, RUNX3, S100A4, SMPD1, SOCS1, SORT1, SPHK1, SRC, STAT6, SULT2B1, TBPL1, TLR10, TLR2, TLR4, TLR5, TLR9, TNF,
TNFAIP3, TNFRSF10B, TNFSF10, TP53, TRAF3IP2, TSPO, VEGFA, WNT5A

Gene list: ht29
